# layer 4 of ERCx

Organism: Mus musculus
Source: Enrichr library Allen Brain Atlas
Set type: genes expressed above or below the brain average in a brain structure
Resource: http://www.brain-map.org/

Up-regulated or higher (301):
Arsb, Hgf, Nmur2, Txndc15, Xcl1, Fuca2, Mcm7, Jag2, Pth2r, Galnt2, Fam149b, Rxfp1, Angptl7, Ckap2, Fam120a, Dusp4, Baz2a, Man2b1, Pcdhb14, Casp4, A1cf, Pde6d, Selplg, Plaat5, Bnip3l,
Cep55, Adgra3, Gimap8, Gabpb2, Zfp524, Barx2, Nudt14, Fbrs, PIH1D3, Tgfb3, Thra, Birc2, Dok2, Pcf11, Sars2, Mmrn2, Fbf1, Mdc1, H13, Tfdp1, Megf8, Ihh, Isg15, Afdn, Grpr,
Pitx2, Akirin1, Dsc3, Mpdu1, Usp10, KIAA0101, Terf2ip, Astl, Adgrg2, Usp13, Ccdc148, Ppp6c, Ambra1, Cby3, Dsg2, Lrrc32, Polr1h, Slc35a4, Gpr61, Ppp1r3b, Ros1, Cdh20, Foxp4, CALML5, Pim2,
Anks3, Rnf138, Trpv6, Siglecg, LTO1, Dbt, Os9, Mamstr, Noazfp, Ankrd26, Hnrnpul2, Dcc, Efl1, Ankrd42, Tut1, Fgf2, Arid4b, Polq, Cdh2, Ptx3, Tfpt, Rph3al, Crk, Bmp4, Nol10,
Dcaf11, Anxa7, Ptcra, Trps1, Trim56, Hsd17b6, Wwtr1, Patz1, Bnip1, Hsh2d, Cfap52, Senp8, Macrod2, Gmpr2, Wdr33, Ptges3l, Marchf4, Srp14, Pxmp2, Arfip2, Cldn1, Aipl1, Lima1, C17ORF58, Pik3ap1,
Nr4a2, Ager, Ebna1bp2, Ptpn6, Tas1r1, Ess2, Maco1, Trpc5, Rundc3b, Zfp593, Atp10a, Yme1l1, Ctsg, Gosr1, Ftsj3, Ube2q1, Lhfpl1, Chmp1a, C16ORF92, Myct1, Fgr, Hsd3b1, Pias4, Pard6b, Gdf5,
Fxyd5, Col4a3, Ubl4b, Sgcz, Birc7, Cyp1a1, Ahrr, Gpr21, Hoxc11, Stx11, Arl11, Polr3h, Hc, Ctdp1, Chek1, Tbl1x, Cdkn2b, Adcy8, Podnl1, Clrn3, Sp4, Ferd3l, Ercc4, Usp53, Llgl2, Rrp15,
Mkln1, Ptf1a, Anapc7, Angpt1, Entr1, Ddx54, Cd44, Glis1, Letm2, Gimap4, Prr23a1, Cldn9, Plin2, Ccdc39, Rhbdf1, Ocrl, Mapk14, Prpf38a, Cdc25b, Ets1, Man1b1, Mob1a, Prlhr, Hic1, Plch1,
C4ORF26, Ntsr1, Abtb1, Rnf151, Cpt1c, Dr1, Cenph, Cxxc4, Vps37a, Tnpo3, Ppp1r15b, Yju2, Spata24, Rnft2, Cbln4, Sec16a, Dnajb12, Il2rg, C9ORF114, Cobll1, Dhrs1, Bend7, P2ry6, Srms, Slc49a4,
Fyb2, Fam120b, Brd7, Tmem247, Cnnm3, Scnn1a, Ccn2, Rpl3l, Rab43, Plxdc2, Lrwd1, Vta1, Gtf2h4, C4ORF33, Zc3h14, Slc17a4, Hs6st3, Adam7, Samd4b, ZNF648, Abhd14b, Rbm14, Cpped1, Ccl5, Spink5,
G6pc3, Pakap, Abca6, Snx5, Men1, Mindy4, Fancg, Lhx2, Tgfbrap1, Eeig1, Gstm2, Hif1a, Mybpc1, Abca8b, Htr1a, Tmem44, Mdfic, Zfp64, Lrfn4, Gtf3c1, Ubiad1, Dgcr2, Cd68, Prdm10, Prpf39,
Sema3c, Dzip3, C1ORF116, Uimc1, Btla, Vsig8, Cpsf4, Edar, Slc30a4, Pitpnm3, Mecp2, Cd300lb, Gpkow, Aacs, Bmal2, Ypel1, Zbtb40, Zbtb10, Hoxd8, Grm2, Washc3, Twist2, Timm8b, Topors, Slamf1

Down-regulated or lower (300):
Nfatc1 Dse Zfp423 Ppp4r1 Aldh9a1 Mmp7 Zyg11a Map3k8 Rp1 Tmbim1 Plce1 Mettl21a Scg2 Aspn Pappa Zfand2b Adamts5 Nudcd2 REG1B Sv2c Scrt2 C17ORF89 Zswim1 Rbbp6 Pnma3
Tex11 Zfp276 Gk2 Fzd1 Prpsap2 Fanci Hapln2 Esco2 Gsx1 Kcnk16 Gpat3 Asb9 Papln Sfr1 Cdc37l1 Hcn3 Clec5a Oasl2 Rasl11a Rab13 Ctrl Gprc6a Arrdc5 Usp42 Ranbp6
Ermp1 Ldlr Fam169a Nfyc Gemin6 Nt5c3 Psmg2 Pink1 Odad1 Angpt4 Rab3il1 Trim31 Marchf3 Pld5 Rbl2 Idh2 Ric8b Trpm3 Or13g1 Dcp1b Fabp4 Atpsckmt Gpx1 Cd82 Or10c1
Rassf8 Hpn Nog Pcdhb2 Ckap2l Gp2 Telo2 Cmtm8 Myom3 Plaat1 P2rx6 Auh Clca2 Ltbp3 Txndc8 Or1b1 Fign Itk Epha8 Trim9 Znrf4 Fkbp9 Slc5a9 Xrcc3 Anxa1
Pcolce2 Tnfsf14 Pabpc4l Pank2 Dnmt3b Ccno Ufc1 Trnt1 Tsen15 Pcsk6 Timp1 Zfp775 Ankfn1 ZNF205 OR51T1 Or6f1 Lingo4 Frs3 Uck2 Klk6 Kcne3 Ppp4c Golgb1 Cyp2s1 Cpsf1
H1f8 Ninj2 Haus1 Dynlt2b Dcst1 Kcnj16 Fbxo28 Adgre5 Pkd1l2 Krcc1 Nop10 Dync1h1 Teddm1a Trmu Dek Sufu Grm6 LOC100132146 Rrm2b Nat1 Glra1 Ap2a1 Ppp1r27 Hacl1 Lamp2
SIGLEC8 Ccndbp1 Itm2a Slc5a8 Fbxw10 Slc35a3 Sall4 Amtn Thumpd1 Stoml2 Fam3b Pop7 Zfhx3 Nbr1 Cryba2 Tmem47 Akr1b10 Ddx52 Rhoc C3ORF20 Rab8a Aldh1l1 Exoc6 Ttll12 Per3
Shox2 Smad9 Zswim5 C17ORF99 Klhl8 Krtdap Pnp Polr2b Recql5 B3galt5 Mageb16 Plod1 Cacna1c Csrp2 Zfx Hadhb Plp2 Dlec1 Pcbd1 Glp1r Tespa1 Pax2 Lrrtm2 Kif17 Msi1
Immt Fchsd1 Il36b Spata3 Vwce Foxj1 Arl9 Tmco1 Dnaaf19 Uqcrc2 F11 Pknox1 C16ORF52 Lonp2 Triap1 Prkab1 Lrrc20 Zic3 FAM127A Nphs1 Gpr139 Dcstamp Dtd1 Avil Nrip2
Ptx4 Lmo1 Mei4 Fxyd4 Itgal Hars2 Bpnt2 Arhgef40 Vwa5a Rtl3 Ripk2 Acyp2 Dhrs13 Spesp1 Prc1 Asb1 Rassf1 Nodal Tnfsf13b Adcyap1 Fgf20 Slc26a3 Srd5a2 Uts2 Inpp5a
Isl1 Loxl4 Rab11a Fastkd3 Or6s1 Pappa2 Micall2 C2ORF82 Ston2 Dclre1b Vwf Slc1a7 Tspan7 C14ORF119 Mycbpap Glb1l Tasp1 Mmp15 C11ORF65 Plekhh2 Chd7 Clec14a Ttc16 Phox2a Pstpip2
Plekhg6 C9ORF135 Dnajc5b Slc35e1 Slc7a10 Rarres2 Ceacam19 Rab31 Trim50 C1ORF192 Or2ag1 Musk Ebf3 Il4i1 Odf4 Flt1 Rbm27 Slc25a13 Spag7 Wdfy4 Dnm2 Apof H3c8 Palb2 Dhrs7c
